golgin
Homo sapiens, Harmonizome dataset GeneRIF Biological Term Annotations

Set type: biological term
Association: gene-biological term associations from literature-supported statements describing functions of genes
Measurement: association by literature curation

Genes (7):
- FTCD (formimidoyltransferase cyclodeaminase)
- GOLGA3 (golgin A3)
- GORAB (golgin, RAB6 interacting)
- SCYL1 (SCY1 like pseudokinase 1)
- TMF1 (TATA element modulatory factor 1)
- TRIP11 (thyroid hormone receptor interactor 11)
- USO1 (USO1 vesicle transport factor)
